Sargocentron punctatissimum: curated Gene Ontology annotations
Source: UniProt-GOA
Evidence codes: ISS sequence or structural similarity

G protein-coupled opsin signaling pathway (biological process, GO:0016056)
- rho (Rhodopsin): involved in, ISS

absorption of visible light (biological process, GO:0016038)
- rho: involved in, ISS

transducin-mediated opsin signaling pathway (biological process, GO:0141190)
- rho: involved in, ISS

membrane (cellular component, GO:0016020)
- rho: located in, ISS

photoreceptor disc membrane (cellular component, GO:0097381)
- rho: located in, ISS

plasma membrane (cellular component, GO:0005886)
- rho: located in, ISS

11-cis retinal binding (molecular function, GO:0005502)
- rho: enables, ISS

G protein-coupled photoreceptor activity (molecular function, GO:0008020)
- rho: enables, ISS
